Mullerian aplasia
Homo sapiens, Enrichr library Rare Diseases AutoRIF ARCHS4 Predictions

Set type: genes associated with a disease
Resource: https://amp.pharm.mssm.edu/geneshot/

Genes (200):
WWC2 EPHB4 IGF2BP2 FREM2 FZD7 PLXNA3 CREB3L1 SCARF2 EXT1 C7 FERMT2 ADGRL2 SOX13 PTPN13 PAPSS2 CTNNA1 BMPR1A APBB2 TGFBR3 NID1 NID2 RECK RCN1 LAMB1 P3H2
ARMC9 TRPM4 PTK2 AFDN NXN FBLIM1 MYO1B DLC1 CDC42BPB SHROOM3 PTPRG PTPRS STAR AS3MT RHBDF1 CCDC8 SEPTIN11 IRS1 LRIG3 OBSL1 CYP17A1 MXRA7 DAG1 TJP1 COL12A1
ADGRA2 RHOBTB3 COLEC12 LAPTM4A SERPINA5 VASN COL5A1 ASAP3 GPC1 LAMA4 NFATC4 DSEL MXRA8 LPIN3 SH3PXD2B UACA ADCY6 SNX33 NR5A1 DBN1 KIRREL1 GLI2 COL6A1 CTNND1 LRP6
HDLBP NINL MYH10 NAV2 C2CD2 DENND2B FKBP10 RBPMS SLC47A1 PXDN NRK THSD4 PLA2R1 DOCK1 FKBP9 TWIST2 KANK2 TENM3 ADAMTS1 BCAR1 TEAD1 LAMB2 COL18A1 EVC AVPR1A
CKAP4 SMARCA1 COL1A2 CYP21A2 COL4A2 TANC1 FBLN1 AOX1 AMOTL1 COL16A1 COBLL1 PDGFRB ARHGEF17 ARHGAP28 SLC35F5 CALD1 CSNK1E SCARB1 EFEMP2 CHST3 SEPTIN10 SLC2A10 GATA6 ADAMTS2 GPX8
CCBE1 ZNF532 TUSC3 ADAMTS7 IGFBP2 TBX3 MYLK LDLR P3H1 JCAD CD248 SEC23A FSTL1 ALDH7A1 PTK7 CDH11 PTPN21 FRAS1 SH3PXD2A GPC6 CYP11A1 KCNK3 USP53 PHLDB1 GAS1
SULT2A1 ITGA1 ADAM33 CNOT12 COL5A2 MRC2 DHCR24 KDM5B MXRA5 COL27A1 OSMR DDR2 FRMD6 COL6A3 FBN1 CRIM1 RAI14 PARVA NEO1 PTPRK ACSS3 SH3BP4 FDX1 CYP11B1 KIF7
TEAD3 SEPTIN2 SERPINH1 COL1A1 FAM114A1 SPARC GNG12 PTPN14 COL4A5 DLG5 EHD2 VSTM4 P3H3 YAP1 MDK AJUBA PCDH18 RBMS2 CALU TMEM98 PEG3 HSPG2 C4B MC2R COL6A2
